TCAP (Homo sapiens): relations recorded in curated interaction databases

TCAP interacts with ACTMAP (IntAct/BioGRID) [PMID 32296183]; ADPGK (IntAct/BioGRID) [PMID 23414517]; ANKRD2 (BioGRID/HPRD) [PMID 15136035]; ASB6 (IntAct/BioGRID) [PMID 32296183]; ATN1 (IntAct) [PMID 32814053]; ATXN1 (IntAct/BioGRID/HPRD) [PMID 16713569, 23414517, 32814053]; BLZF1 (IntAct/BioGRID) [PMID 32296183]; CASP6 (IntAct) [PMID 32814053]; CBX5 (IntAct/BioGRID) [PMID 28514442, 32296183, 33961781]; CDCA4 (IntAct/BioGRID) [PMID 32296183]; CETN3 (IntAct/BioGRID) [PMID 28514442, 33961781]; CHAT (IntAct) [PMID 32814053]; CHORDC1 (IntAct/BioGRID) [PMID 23414517]; CRK (IntAct/BioGRID) [PMID 25814554]; CRYAA (IntAct) [PMID 32814053]; CSRP3 (IntAct) [PMID 15582318, 24860983]; DNAJB6 (IntAct) [PMID 32814053]; DYNC1H1 (IntAct) [PMID 32814053]; ENO1 (IntAct/BioGRID) [PMID 23414517]; ENO3 (IntAct/BioGRID) [PMID 23414517]; F13A1 (IntAct) [PMID 32814053]; FAM153B (IntAct/BioGRID) [PMID 32296183]; FAS (IntAct/BioGRID) [PMID 21988832]; FBXL21P (BioGRID) [PMID 32937135]; FBXL3 (BioGRID) [PMID 32937135].
TCAP interacts with FGFR3 (IntAct) [PMID 32814053]; FYN (IntAct/BioGRID) [PMID 21988832]; GFAP (IntAct) [PMID 32814053]; GIPC1 (IntAct) [PMID 32814053]; GRIN2C (IntAct) [PMID 32814053]; GSK3B (BioGRID) [PMID 32937135]; GSN (IntAct) [PMID 32814053]; HIP1 (IntAct) [PMID 32814053]; HSPA2 (BioGRID) [PMID 33961781]; HSPA4 (IntAct/BioGRID) [PMID 28514442, 33961781]; HSPA8 (IntAct/BioGRID) [PMID 23414517, 28514442, 33961781]; HSPB2 (IntAct/BioGRID) [PMID 26465331]; HSPB3 (IntAct/BioGRID) [PMID 23414517]; HSPG2 (IntAct/BioGRID) [PMID 23414517]; IKZF3 (IntAct/BioGRID) [PMID 32296183]; JPH3 (IntAct) [PMID 32814053]; KLF11 (IntAct) [PMID 32814053]; KLHL41 (IntAct/BioGRID) [PMID 23414517]; KRTAP19-7 (IntAct/BioGRID) [PMID 32296183]; LAMP2 (IntAct) [PMID 32814053]; LAMTOR5 (IntAct/BioGRID) [PMID 23414517, 32296183]; LHX4 (IntAct/BioGRID) [PMID 21516116]; MDM2 (IntAct/BioGRID/HPRD) [PMID 16678796, 23414517]; MSTN (HPRD) [PMID 12209887]; MYOM1 (BioGRID) [PMID 23414517].
TCAP interacts with MYOZ1 (BIND/IntAct/BioGRID/HPRD) [PMID 10984498, 11842093]; MYOZ2 (IntAct/BioGRID) [PMID 11842093, 15582318]; MYOZ3 (BioGRID/HPRD) [PMID 11842093]; NUP133 (IntAct/BioGRID) [PMID 23414517]; PAK1 (IntAct) [PMID 32814053]; PAX7 (IntAct/BioGRID) [PMID 23414517]; PDPK1 (IntAct/BioGRID) [PMID 21900206]; PECAM1 (IntAct) [PMID 32814053]; PLEKHF2 (IntAct) [PMID 32296183]; PRPF40A (IntAct) [PMID 32814053]; RAB5A (IntAct) [PMID 32814053]; RAN (IntAct) [PMID 32814053]; RELA (IntAct/BioGRID) [PMID 21988832]; SAPCD1 (IntAct/BioGRID) [PMID 32296183]; SIVA1 (BioGRID) [PMID 18849585]; SMURF2 (IntAct) [PMID 18157088]; SNAPIN (BioGRID) [PMID 23414517]; STUB1 (IntAct/BioGRID) [PMID 28514442, 33961781]; TRAF2 (IntAct) [PMID 32296183]; TRIM54 (IntAct/BioGRID) [PMID 31391242]; TRIM55 (BIND/IntAct/BioGRID) [PMID 15967462, 18157088, 31391242]; TRIM63 (IntAct/BioGRID) [PMID 15967462, 18157088, 31391242]; TTC19 (IntAct/BioGRID) [PMID 23414517, 32296183]; TTN (BIND/IntAct/DIP/BioGRID/HPRD) [PMID 9645487, 9804419, 9817758, 11846417, 12446666, 15582318 and 5 more]; UBE2K (IntAct) [PMID 32814053].
TCAP interacts with UBQLN1 (IntAct) [PMID 32814053]; VIM (IntAct) [PMID 32814053].
TCAP is in a complex with TTN (IntAct/CORUM) [PMID 14681455, 16407954, 19622741].